Behr syndrome
Xenopus laevis, Alliance of Genome Resources disease annotations

A nervous system disease characterized by early-onset optic atrophy, ataxia, pyramidal signs, spasticity, and intellectual disability that has material basis in homozygous or compound heterozygous mutation in the OPA1 gene on chromosome 3q29.

Identifier: DOID:0111580
Synonyms: ABORTIVE CEREBELLAR ATAXIA; Abortive cerebellar ataxia (BEHRS); BEHRS; infantile hereditary optic atrophy, Behr complicated form of; infantile hereditary optic atrophy, with neurologic abnormalities; optic atrophy in early childhood, associated with ataxia, spasticity, mental retardation, and posterior column sensory loss
Parent terms: is a autosomal recessive disease; is a intellectual disability; is a syndrome; is a optic atrophy; is a Hearing Loss; is a Ataxia; is a Spasm
Evidence codes: IEA electronic annotation

Associated genes (2):
- opa1.L (optic atrophy 1 (autosomal dominant) L homeolog): implicated via orthology, IEA based on OPA1 (Hsa)
- opa1.S (optic atrophy 1 (autosomal dominant) S homeolog): implicated via orthology, IEA based on OPA1 (Hsa)
